# lipopolysaccharide binding

Organism: Caenorhabditis elegans
Source: Gene Ontology annotations
Aspect: molecular function
Evidence codes: IBA biological aspect of ancestor

Binding to a lipopolysaccharide.

Genes annotated directly (1):
- Y25C1A.8 (Zinc finger Ran-binding domain-containing protein 2): enables, IBA

Identifier: GO:0001530
Synonyms: LPS binding
Parent terms: is a lipid binding; is a carbohydrate derivative binding
